# rRNA 3'-end processing

Organism: Drosophila melanogaster
Source: Gene Ontology annotations
Aspect: biological process
Evidence codes: IBA biological aspect of ancestor; IMP mutant phenotype

Any process involved in forming the mature 3' end of an rRNA molecule.

Genes annotated directly (3):
- CG12877 (uncharacterized protein): involved in, IBA
- Rexo5 (RNA exonuclease 5): involved in, IMP PMID:29045842; IBA
- prage (prage): involved in, IBA

Further genes annotated to more specific terms (8):
- RpS21 (Ribosomal protein S21)
- Rrp6 (Rrp6)
- Rrp42 (Rrp42)
- Rrp45 (Rrp45)
- Snp (Snipper)
- Csl4 (Csl4)
- Rrp4 (Rrp4)
- Rrp40 (Ribosomal RNA processing 40)

Identifier: GO:0031125
Synonyms: rRNA 3' end processing
Parent terms: is a rRNA processing; is a RNA 3'-end processing
Child terms with annotated genes: endonucleolytic cleavage to generate mature 3'-end of SSU-rRNA from (SSU-rRNA, 5.8S rRNA, LSU-rRNA) (1); exonucleolytic trimming to generate mature 3'-end of 5.8S rRNA from tricistronic rRNA transcript (SSU-rRNA, 5.8S rRNA, LSU-rRNA) (7)
